autophagic vacuole
Homo sapiens, Harmonizome dataset COMPARTMENTS Curated Protein Localization Evidence Scores

A double-membrane-bounded compartment in which endogenous cellular material is sequestered; known as autophagosome in yeast. (Gene Ontology, GO_0005776)

Set type: cellular component
Association: protein-cellular component associations by integrating evidence from manual literature curation
Measurement: association by literature curation

Genes (35):
- STX17 (syntaxin 17)
- C9orf72 (C9orf72-SMCR8 complex subunit)
- ATG14 (autophagy related 14)
- SQSTM1 (sequestosome 1)
- ATG9A (autophagy related 9A)
- ZFYVE1 (zinc finger FYVE-type containing 1)
- HTT (huntingtin)
- WIPI1 (WD repeat domain, phosphoinositide interacting 1)
- MAP1LC3A (microtubule associated protein 1 light chain 3 alpha)
- MAP1LC3B (microtubule associated protein 1 light chain 3 beta)
- GABARAPL1 (GABA type A receptor associated protein like 1)
- GABARAPL2 (GABA type A receptor associated protein like 2)
- ATG5 (autophagy related 5)
- RAB23 (RAB23, member RAS oncogene family)
- TBC1D25 (TBC1 domain family member 25)
- ULK1 (unc-51 like autophagy activating kinase 1)
- DAPK2 (death associated protein kinase 2)
- TP53INP1 (tumor protein p53 inducible nuclear protein 1)
- TECPR1 (tectonin beta-propeller repeat containing 1)
- TP53INP2 (tumor protein p53 inducible nuclear protein 2)
- OPTN (optineurin)
- GABARAP (GABA type A receptor-associated protein)
- FYCO1 (FYVE and coiled-coil domain autophagy adaptor 1)
- TBC1D14 (TBC1 domain family member 14)
- MAP1LC3C (microtubule associated protein 1 light chain 3 gamma)
- ATG16L1 (autophagy related 16 like 1)
- OSBPL7 (oxysterol binding protein like 7)
- CLN3 (CLN3 lysosomal/endosomal transmembrane protein, battenin)
- WDFY3 (WD repeat and FYVE domain containing 3)
- VMP1 (vacuole membrane protein 1)
- NBR1 (NBR1 autophagy cargo receptor)
- ATG9B (autophagy related 9B)
- SRPX (sushi repeat containing protein X-linked)
- RPN2 (ribophorin II)
- RAB24 (RAB24, member RAS oncogene family)
